# positive regulation of long-term synaptic depression

Organism: Mus musculus
Source: Gene Ontology annotations
Aspect: biological process
Evidence codes: IEA electronic annotation; IGI genetic interaction; IMP mutant phenotype; ISO sequence orthology; NAS non-traceable author statement

Any process that activates or increases the frequency, rate or extent of long term synaptic depression.

Genes annotated directly (6):
- Adcy8 (adenylate cyclase 8): involved in, IMP PMID:10864938
- Pirb (paired Ig-like receptor B): involved in, IGI with UniProtKB:P05067, UniProtKB:P49768 (happens during cerebral cortex development; occurs in visual cortex; happens during juvenile stage) PMID:24052308
- Kcnb1 (potassium voltage gated channel, Shab-related subfamily, member 1): involved in, IMP PMID:24494598
- Stau2 (staufen double-stranded RNA binding protein 2): involved in, ISO; IEA
- Cbln1 (cerebellin 1 precursor protein): involved in, IEA; ISO
- Grid2 (glutamate receptor, ionotropic, delta 2): involved in, IEA; ISO

Genes annotated directly: involved in, ISO (7):
- Gnal (guanine nucleotide binding protein, alpha stimulating, olfactory type)
- Fmr1 (fragile X messenger ribonucleoprotein 1)
- Ppp1r9a (protein phosphatase 1, regulatory subunit 9A)
- Mapt (microtubule-associated protein tau)
- App (amyloid beta precursor protein)
- Ntrk2 (neurotrophic tyrosine kinase, receptor, type 2)
- Iqsec2 (IQ motif and Sec7 domain 2)

Complexes and other annotated entities (3):
- Amyloid-beta protein 40/42 oligomeric complex: involved in, NAS PMID:19242475
- Amyloid-beta protein 42 oligomeric complex: involved in, NAS PMID:19242475
- Amyloid-beta protein 40 oligomeric complex: involved in, NAS PMID:19242475

Identifier: GO:1900454
Synonyms: positive regulation of long term synaptic depression; up regulation of long term synaptic depression; up-regulation of long term synaptic depression; upregulation of long term synaptic depression
Parent terms: is a positive regulation of biological process; is a regulation of long-term synaptic depression
Regulates: positively regulates long-term synaptic depression
